Disease: FRIEDREICH ATAXIA 1
Species: Homo sapiens
Database: DisGeNET, all sources
UMLS: C1856689
Class: Disease or Syndrome

Score 0.3 or more (1):
- FXN (frataxin)

Score below 0.1, mostly text-mined (118):
GABPA, NFE2L2, CASP3, GPAA1, FANCC, GAA, PPARG, PIP5K1B, BRCA2, EPO, GFAP, IGF1, IL1B, MSH2, SOD2, HDAC3, CTCF, PPARGC1A, SIRT3, ACO2, ACTB, ACTC1, AGTR1, AR, ATF4,
BAX, CAPG, CAT, RUNX1, CCK, CD68, COX8A, CRK, MAPK14, CYP2A6, NQO1, DNMT1, ERBB2, FMR1, FTH1, GABRB1, GH1, GPX1, HFE, HIF1A, HSPA5, HSPA9, ICAM1, IFNG, IL10,
LAMP1, LPL, CD46, MEF2C, MIP, MLH1, MTHFR, MYH2, MYH4, NPPB, OPA1, PDGFRB, PDK1, PHF1, PMS2, POU5F1, PRKAA2, MAPK1, RAD51, RORC, ROS1, ATXN1, SCT, SELP, SLC1A3,
TAT, TBX1, TP53, TRAF2, CCT3, UCHL1, VCAM1, EZR, XBP1, AIMP2, CPNE3, FOXH1, GRAP2, TJP2, PCLAF, DNM1L, RACK1, AHSA1, GABARAP, SETX, SYNE1, CRTC1, ISCU, RNF19A, POLDIP2,
MLH3, HPGDS, RETN, COQ8A, SLC17A7, LYRM4, HAMP, ACE2, BCL2L12, FTMT, CHCHD4, CTCFL, MIR124-1, MIR323A, POU5F1P3, POU5F1P4, VTRNA2-1, LINC01672
